Relations of Homo sapiens CACNA1A in curated interaction databases, through Pathway Commons

CACNA1A interacts with ABCA2 (IntAct/BioGRID) [PMID 21078624]; ABI1 (IntAct/BioGRID) [PMID 21078624]; ACTN1 (IntAct/BioGRID) [PMID 21078624]; ADGRL1 (IntAct/BioGRID) [PMID 21078624]; AGRN (IntAct/BioGRID) [PMID 21078624]; ALDOA (IntAct/BioGRID) [PMID 21078624]; AMIGO2 (IntAct/BioGRID) [PMID 21078624]; AP2M1 (IntAct/BioGRID) [PMID 21078624]; ARHGAP22 (IntAct/BioGRID) [PMID 21078624]; BCL6 (IntAct/BioGRID) [PMID 16147992]; BTG3 (IntAct/BioGRID) [PMID 21078624]; C1QTNF1 (IntAct/BioGRID) [PMID 21078624]; CABP1 (BioGRID/HPRD) [PMID 11865310, 14570872]; CACNB1 (HPRD) [PMID 1370480]; CACNB4 (BioGRID/HPRD) [PMID 9442082, 10212211]; CALM1 (BioGRID) [PMID 21078624]; CALM2 (IntAct/BioGRID) [PMID 21078624]; CALM3 (BioGRID) [PMID 21078624]; CKAP5 (IntAct/BioGRID) [PMID 21078624]; CRIM1 (IntAct/BioGRID) [PMID 21078624]; CRMP1 (IntAct/BioGRID) [PMID 21078624]; CSNK2B (IntAct/BioGRID) [PMID 21078624]; CYSRT1 (IntAct/BioGRID) [PMID 21078624]; DNAJB5 (IntAct/BioGRID) [PMID 21078624]; EFEMP1 (IntAct/BioGRID) [PMID 21078624].
CACNA1A interacts with EFEMP2 (IntAct/BioGRID) [PMID 21078624]; EHMT2 (IntAct/BioGRID) [PMID 21078624]; EIF3A (IntAct/BioGRID) [PMID 21078624]; FBLN1 (IntAct/BioGRID) [PMID 21078624]; FSCN1 (BioGRID) [PMID 33961781]; GET3 (IntAct/BioGRID) [PMID 21078624]; GNB1 (BIND/HPRD) [PMID 9009193, 9238069, 15953418]; GNB2 (BioGRID) [PMID 9238069]; GNG2 (HPRD) [PMID 9238069]; GOLGA6L5P (BioGRID) [PMID 21078624]; GOLGA6L9 (IntAct) [PMID 21078624]; GRN (IntAct/BioGRID) [PMID 21078624]; HECW1 (IntAct/BioGRID) [PMID 21078624]; HHATL (IntAct/BioGRID) [PMID 21078624]; HIVEP1 (IntAct/BioGRID) [PMID 21078624]; HSPG2 (IntAct/BioGRID) [PMID 21078624]; HYAL1 (IntAct) [PMID 15728831]; IP6K1 (IntAct/BioGRID) [PMID 21078624]; JAG2 (IntAct/BioGRID) [PMID 21078624]; KALRN (IntAct/BioGRID) [PMID 21078624]; KDM5B (BioGRID) [PMID 19336002]; KHDRBS3 (IntAct/BioGRID) [PMID 21078624]; KIAA1191 (IntAct/BioGRID) [PMID 21078624]; KLHL1 (BioGRID) [PMID 17289272]; LAMB1 (IntAct/BioGRID) [PMID 21078624].
CACNA1A interacts with LLGL1 (IntAct/BioGRID) [PMID 21078624]; LRP1 (IntAct/BioGRID) [PMID 21078624]; LTBP1 (IntAct/BioGRID) [PMID 21078624]; LTBP3 (IntAct/BioGRID) [PMID 21078624]; LTBP4 (IntAct/BioGRID) [PMID 21078624]; MANBAL (IntAct/BioGRID) [PMID 21078624]; MAP1B (BioGRID) [PMID 25483588]; MATK (IntAct/BioGRID) [PMID 21078624]; MATN2 (IntAct/BioGRID) [PMID 21078624]; MEGF6 (IntAct/BioGRID) [PMID 21078624]; MEGF8 (IntAct/BioGRID) [PMID 21078624]; MIA3 (IntAct/BioGRID) [PMID 21078624]; MOAP1 (IntAct/BioGRID) [PMID 21078624]; NDUFB8 (IntAct/BioGRID) [PMID 21078624]; NELFCD (IntAct/BioGRID) [PMID 21078624]; NELL1 (IntAct/BioGRID) [PMID 21078624]; NELL2 (IntAct/BioGRID) [PMID 21078624]; NOTCH1 (IntAct/BioGRID) [PMID 21078624]; NOXA1 (IntAct/BioGRID) [PMID 21078624]; OLIG1 (IntAct/BioGRID) [PMID 21078624]; PCSK5 (IntAct/BioGRID) [PMID 21078624]; PCSK6 (IntAct/BioGRID) [PMID 21078624]; PMM1 (IntAct/BioGRID) [PMID 21078624]; PPIG (IntAct/BioGRID) [PMID 21078624]; PPM1A (HPRD) [PMID 15728831].
CACNA1A interacts with PPP1R12C (IntAct/BioGRID) [PMID 21078624]; PTGDS (IntAct/BioGRID) [PMID 21078624]; PUF60 (IntAct/BioGRID) [PMID 21078624]; RBM12B (IntAct/BioGRID) [PMID 21078624]; RIMBP2 (IntAct/BioGRID) [PMID 21078624]; RPL31 (IntAct/BioGRID) [PMID 21078624]; RPS17 (IntAct/BioGRID) [PMID 21078624]; SCP2 (IntAct/BioGRID) [PMID 21078624]; SPRY1 (IntAct/BioGRID) [PMID 21078624]; SRRM4 (IntAct/BioGRID) [PMID 21078624]; SRSF1 (IntAct/BioGRID) [PMID 21078624]; SUMF2 (IntAct/BioGRID) [PMID 21078624]; SYT1 (BioGRID/HPRD) [PMID 9303303]; TAF15 (IntAct/BioGRID) [PMID 21078624]; TCTN2 (IntAct/BioGRID) [PMID 26638075]; TCTN3 (IntAct/BioGRID) [PMID 26638075]; TELO2 (IntAct/BioGRID) [PMID 21078624]; TSC22D1 (IntAct/BioGRID) [PMID 21078624]; TSPAN7 (IntAct/BioGRID) [PMID 21078624]; TSPOAP1 (IntAct/BioGRID) [PMID 21078624]; TUBB2B (IntAct/BioGRID) [PMID 21078624]; UBE2L3 (BioGRID) [PMID 25483588]; UQCRC2 (IntAct/BioGRID) [PMID 21078624]; VARS1 (IntAct/BioGRID) [PMID 21078624]; VPS52 (IntAct/BioGRID) [PMID 21078624].
CACNA1A interacts with VWF (IntAct/BioGRID) [PMID 21078624]; WBP1 (IntAct/BioGRID) [PMID 21078624]; YLPM1 (IntAct/BioGRID) [PMID 21078624]; ZCCHC17 (IntAct/BioGRID) [PMID 21078624]; ZNF233 (IntAct/BioGRID) [PMID 21078624].
CACNA1A is in a complex with GNB1 (CORUM) [PMID 9238069]; GNG2 (CORUM) [PMID 9238069].